Organism: Homo sapiens
Source: ChEA3 tissue library, hematopoietic
Content: genes co-expressed with the factor in samples of this tissue

Co-expressed genes (300):
TMEM151A, POLN, TMEM105, GLULP6, SGSM1, LRRC74B, C10orf67, PDE4C, DNM1P46, DNAAF1, SLC36A2, FLACC1, FCSK, LYPD5, DZANK1, DNAH2, LINC03052, ART3, RP11-736G13.2, RP11-432M8.6, SLC25A15P2, FIGLA, RP11-624L12.1, PSPN, STH,
RP11-293B7.1, ELOCP23, RP11-10I6.2, SLC22A31, SLC13A5, KRT18P46, STMN1P2, CTC-499B15.1, BCAS4, TAS2R1, RP11-432M8.1, SSTR2, ALKAL1, RP11-119H12.5, UQCC5, CENPUP1, HSPE1P1, PGBP, AC016712.1, MORN1, DEPDC1B, TMPRSS7, ZBTB8B, RP1-274L7.4, ADGRF1,
FADS6, ZNF713, KRT18P48, PHLDB3, PCDHA9, RP11-7F17.1, STAP2, DIP2C-AS1, AC008132.14, CATSPERG, ZNF556, C2orf92, CTRC, RP11-536C10.3, MYO15A, CYP4F8, MICA, TSPAN10, FITM2, HAMP, PNLIPP1, SCRG1, RP11-807E13.3, RP11-111M22.2, EYS,
P2RX5-TAX1BP3, SLC2A11, SHISA9, CA5A, IL40, ZNF382, FBXO48, AC156455.2, RP11-293F5.8, PDP2, DENND2A, PCDHB1, ATP6V0D2, CSF2RA, WTIP, DRAXIN, FBXO27, CTB-50E14.5, RP11-286N22.8, PTGIR, VN1R78P, KB-1980E6.2, PRRT1, TFAP4, ZNF674,
SAG, LRRC57, SLC47A1, IFT22, PKNOX1, SLC35E3, TCF23, PAPLN, NUPR1, ZNF341, C4orf36, TACC2, ADAMTS4, SENP2, AC110926.4, MCF2L2, NR1I3, CIMIP5, GJC1, PCDHGA6, SULT1C3, MYORG, ACSM2B, KCNE4, SLC29A4,
HSP90AB7P, TTLL9, PLPP2, STK3, ETNPPL, DACT3, GLB1L3, CNDP1, ZNF480, FBXL8, KIR3DX1, SLC7A14, DLK2, OPRD1, EFCAB12, ZBTB8A, CHST9, LRTOMT, CDC20B, DOCK8-AS1, KCNJ6, RP11-648O15.1, CTC-539A10.7, CTD-2345M20.2, MPLKIP,
GHR, ZNF793, MARVELD3, CA6, SYTL2, TMEM266, MAP1LC3B2, ZNF716, CHST6, IGHVII-30-43, CPT1C, SLC25A42, C8orf34, PTGES3L, CACNA1A, AGBL4, C5AR2, TLCD2, ZNF526, ZNF483, SLC1A6, BMPR1A, KCNMB1, TYRO3, PCDHA4,
TATDN3, CCDC90B, MGAT4C, ARHGEF4, ZNF554, TMEM52B, CFAP69, APELA, ADAMTSL3, OPA3, SERPINA10, RP11-849H4.2, RIMS2, C3orf70, FOXP2, DISP2, MDS2, TSLIG3C, TAF1L, HMGB1P39, MOBP, CAMK2B, ANKS4B, RPL23AP31, AP4S1,
ZNF843, MOGAT3, CEACAM19, SLC52A1, SOX13, GDA, ETFBKMT, GSDMB, GALR1, VENTXP4, RP11-498M14.2, NXPH1, GREB1, PCDHA10, MOCS3, KCNJ5, SPIRE2, AC073065.3, ITIH5, ZFP14, WFDC5, DNAL1, SDHAF4, GABRG3, PRSS27,
SPATA6L, CHDH, VSTM4, PRR27, CYP1A2, TERB1, SH2D3A, GPR157, DUOX1, FAM228B, NALCN, C12orf60, KCNB1, ZNF527, TMEM134, FRK, GYG2P1, CLCN2, SVOP, TRIM16L, SYNPO2L, F2RL3, PIGR, INKA2, HES2,
AC009967.3, NPFFR1, SAMD5, DENND2C, PNLIPRP1, SYP, PKD1L2, C4BPB, LRTM1, EFCAB3, MYCBPAP, NYAP2, ZNF785, PRR19, EMP2, GEMIN6, COLEC12, MYH7B, EFCAB5, ATCAY, TMPRSS4, CHST12, CCNB3P1, OR7D2, PRKN,
CYP2B7P, CACNG8, HINFP, USHBP1, RPAP2, AACS, ZNF471, NIM1K, SCN3B, CTD-2521M24.4, TRIM73, RERG, TMEM212, NICN1, KSR2, FAM3A, ZNF519, OTUD7B, ADAM29, ZBTB11, DRC12, RP11-54C4.2, RP11-47I22.4, ZNF714, MIPOL1

Transcription factor: ZKSCAN7 (zinc finger with KRAB and SCAN domains 7)
